# Lung_Noh05_40genes

Organism: Homo sapiens
Source: GeneSigDB
Tissue: Lung
Study organism: Human
Platform: affy_U133A
Source paper: PMID 16357148, Table1b1

Table 1b. A549 cells present different gene expression profiles in response to trichostatin A treatment NOTE: Oligonucleotide microarray analysis was used to distinguish trichostatin A–dependent genes in both cell types and identify genes significantly overexpressed or underexpressed in A549 cells compared with NHBE cells following trichostatin A treatment.

Genes (33):
- S100A9 (S100 calcium binding protein A9)
- CDK4 (cyclin dependent kinase 4)
- TGFBR2 (transforming growth factor beta receptor 2)
- CKS1B (CDC28 protein kinase regulatory subunit 1B)
- YWHAZ (tyrosine 3-monooxygenase/tryptophan 5-monooxygenase activation protein zeta)
- CDC42BPB (CDC42 binding protein kinase beta)
- ACTN4 (actinin alpha 4)
- CCK (cholecystokinin)
- TFPI2 (tissue factor pathway inhibitor 2)
- PTPN12 (protein tyrosine phosphatase non-receptor type 12)
- XRCC5 (X-ray repair cross complementing 5)
- KYNU (kynureninase)
- CDK2 (cyclin dependent kinase 2)
- TXNIP (thioredoxin interacting protein)
- STC1 (stanniocalcin 1)
- H2AX (H2A.X variant histone)
- BAD (BCL2 associated agonist of cell death)
- HSBP1 (heat shock factor binding protein 1)
- PRC1 (protein regulator of cytokinesis 1)
- ERBB2 (erb-b2 receptor tyrosine kinase 2)
- E2F1 (E2F transcription factor 1)
- CDC6 (cell division cycle 6)
- BNIP3L (BCL2 interacting protein 3 like)
- EPS8 (EGFR pathway substrate 8, signaling adaptor)
- MAPK8 (mitogen-activated protein kinase 8)
- SAP18 (Sin3A associated protein 18)
- TYMS (thymidylate synthetase)
- NCOR2 (nuclear receptor corepressor 2)
- CENPF (centromere protein F)
- AKR1B10 (aldo-keto reductase family 1 member B10)
- DNAJC9 (DnaJ heat shock protein family (Hsp40) member C9)
- HSPA2 (heat shock protein family A (Hsp70) member 2)
- PTP4A2 (protein tyrosine phosphatase 4A2)
